# Hypopituitarism

Organism: Homo sapiens
Source: Enrichr library Rare Diseases AutoRIF Gene Lists
Set type: genes associated with a disease
Resource: https://amp.pharm.mssm.edu/geneshot/

Genes (113):
- APOE (apolipoprotein E)
- SHBG (sex hormone binding globulin)
- MARCO (macrophage receptor with collagenous structure)
- GLI2 (GLI family zinc finger 2)
- PROK2 (prokineticin 2)
- MPG (N-methylpurine DNA glycosylase)
- HBA1 (hemoglobin subunit alpha 1)
- TLE5 (TLE family member 5, transcriptional modulator)
- C3 (complement C3)
- CD4 (CD4 molecule)
- TTPA (alpha tocopherol transfer protein)
- TPO (thyroid peroxidase)
- ARC (activity regulated cytoskeleton associated protein)
- CD19 (CD19 molecule)
- SHH (sonic hedgehog signaling molecule)
- BOLL (boule RNA binding protein)
- GLI3 (GLI family zinc finger 3)
- NF1 (neurofibromin 1)
- HES1 (hes family bHLH transcription factor 1)
- STAT5B (signal transducer and activator of transcription 5B)
- TBX19 (T-box transcription factor 19)
- CETP (cholesteryl ester transfer protein)
- NSF (N-ethylmaleimide sensitive factor, vesicle fusing ATPase)
- STH (saitohin)
- REN (renin)
- RHO (rhodopsin)
- IGHD (immunoglobulin heavy constant delta)
- GHR (growth hormone receptor)
- CD68 (CD68 molecule)
- LHX4 (LIM homeobox 4)
- JAK2 (Janus kinase 2)
- CRH (corticotropin releasing hormone)
- IGFBP3 (insulin like growth factor binding protein 3)
- IGF1R (insulin like growth factor 1 receptor)
- CYP19A1 (cytochrome P450 family 19 subfamily A member 1)
- BMP4 (bone morphogenetic protein 4)
- PITX1 (paired like homeodomain 1)
- ASL (argininosuccinate lyase)
- POMC (proopiomelanocortin)
- GHRHR (growth hormone releasing hormone receptor)
- MEN1 (menin 1)
- GAN (gigaxonin)
- POLL (DNA polymerase lambda)
- IGF1 (insulin like growth factor 1)
- ICAM1 (intercellular adhesion molecule 1)
- KIT (KIT proto-oncogene, receptor tyrosine kinase)
- HESX1 (HESX homeobox 1)
- SMS (spermine synthase)
- IGF2 (insulin like growth factor 2)
- PIP (prolactin induced protein)
- AGA (aspartylglucosaminidase)
- AMH (anti-Mullerian hormone)
- HP (haptoglobin)
- SST (somatostatin)
- SRI (sorcin)
- PROP1 (PROP paired-like homeobox 1)
- GHRH (growth hormone releasing hormone)
- F2 (coagulation factor II, thrombin)
- C2 (complement C2)
- FGFR1 (fibroblast growth factor receptor 1)
- POU1F1 (POU class 1 homeobox 1)
- TG (thyroglobulin)
- GH1 (growth hormone 1)
- PITX2 (paired like homeodomain 2)
- PAX6 (paired box 6)
- RET (ret proto-oncogene)
- GK (glycerol kinase)
- CHD7 (chromodomain helicase DNA binding protein 7)
- CASP3 (caspase 3)
- OTX2 (orthodenticle homeobox 2)
- CTLA4 (cytotoxic T-lymphocyte associated protein 4)
- MARS1 (methionyl-tRNA synthetase 1)
- BRAF (B-Raf proto-oncogene, serine/threonine kinase)
- TRH (thyrotropin releasing hormone)
- FGF8 (fibroblast growth factor 8)
- PAH (phenylalanine hydroxylase)
- GHSR (growth hormone secretagogue receptor)
- MKI67 (marker of proliferation Ki-67)
- TF (transferrin)
- MAL (mal, T cell differentiation protein (MAL blood group))
- BCR (BCR activator of RhoGEF and GTPase)
- ECD (ecdysoneless cell cycle regulator)
- COIL (coilin)
- POLE (DNA polymerase epsilon, catalytic subunit)
- AIP (AHR interacting HSP90 co-chaperone)
- ANG (angiogenin)
- PPL (periplakin)
- GFAP (glial fibrillary acidic protein)
- PRKN (parkin RBR E3 ubiquitin protein ligase)
- PRL (prolactin)
- GAL (galanin and GMAP prepropeptide)
- APOB (apolipoprotein B)
- PROKR2 (prokineticin receptor 2)
- CTNNB1 (catenin beta 1)
- CPD (carboxypeptidase D)
- CD34 (CD34 molecule)
- NOTO (notochord homeobox)
- SOX2 (SRY-box transcription factor 2)
- LHX3 (LIM homeobox 3)
- TNF (tumor necrosis factor)
- MTOR (mechanistic target of rapamycin kinase)
- INS (insulin)
- CEACAM5 (CEA cell adhesion molecule 5)
- AFP (alpha fetoprotein)
- PTH (parathyroid hormone)
- SOX3 (SRY-box transcription factor 3)
- BAD (BCL2 associated agonist of cell death)
- AVP (arginine vasopressin)
- SHOX (SHOX homeobox)
- FOS (Fos proto-oncogene, AP-1 transcription factor subunit)
- CRP (C-reactive protein)
- IHH (Indian hedgehog signaling molecule)
- IGSF1 (immunoglobulin superfamily member 1)
